Abnormal corneal epithelium morphology
Homo sapiens, Human Phenotype Ontology gene annotations

Abnormality of the corneal epithelium, that is of the epithelial tissue that covers the front of the cornea.

Identifier: HP:0011495
Synonyms: Abnormality of corneal epithelium
Parent terms: is a Abnormal cornea morphology
Child terms with annotated genes: Keratitis (107); Corneal ulceration (37); Corneal erosion (46); Corneal epithelial edema (1)

Genes with this phenotype in their diseases (1):
- TGFBI (transforming growth factor beta induced): Granular corneal dystrophy type I (ORPHA:98962, occasional)

Further genes annotated to more specific terms (136):
- AAAS (aladin WD repeat nucleoporin)
- AARS1 (alanyl-tRNA synthetase 1)
- ABCA12 (ATP binding cassette subfamily A member 12)
- AEBP1 (AE binding protein 1)
- AIRE (autoimmune regulator)
- ALOX12B (arachidonate 12-lipoxygenase, 12R type)
- ALOXE3 (arachidonate epidermal lipoxygenase 3)
- ASPRV1 (aspartic peptidase retroviral like 1)
- ATP2A2 (ATPase sarcoplasmic/endoplasmic reticulum Ca2+ transporting 2)
- BTNL2 (butyrophilin like 2)
- C4A (complement C4A (Chido/Rodgers blood group))
- CARS1 (cysteinyl-tRNA synthetase 1)
- CCR1 (C-C motif chemokine receptor 1)
- CERS3 (ceramide synthase 3)
- CHST6 (carbohydrate sulfotransferase 6)
- CLTCL1 (clathrin heavy chain like 1)
- COL17A1 (collagen type XVII alpha 1 chain)
- COL4A3 (collagen type IV alpha 3 chain)
- COL4A4 (collagen type IV alpha 4 chain)
- COL4A5 (collagen type IV alpha 5 chain)
- COL4A6 (collagen type IV alpha 6 chain)
- COL7A1 (collagen type VII alpha 1 chain)
- CRLF1 (cytokine receptor like factor 1)
- CTLA4 (cytotoxic T-lymphocyte associated protein 4)
- CTNS (cystinosin, lysosomal cystine transporter)
- CYP4F22 (cytochrome P450 family 4 subfamily F member 22)
- DBR1 (debranching RNA lariats 1)
- DDB2 (damage specific DNA binding protein 2)
- DHRSX (dehydrogenase/reductase X-linked)
- DNMT3B (DNA methyltransferase 3 beta)
- DUX4 (double homeobox 4)
- DUX4L1 (double homeobox 4 like 1 (pseudogene))
- ELP1 (elongator acetyltransferase complex subunit 1)
- EPCAM (epithelial cell adhesion molecule)
- ERAP1 (endoplasmic reticulum aminopeptidase 1)
- ERCC2 (ERCC excision repair 2, TFIIH core complex helicase subunit)
- ERCC3 (ERCC excision repair 3, TFIIH core complex helicase subunit)
- ERCC4 (ERCC excision repair 4, endonuclease catalytic subunit)
- ERCC5 (ERCC excision repair 5, endonuclease)
- ERCC6 (ERCC excision repair 6, chromatin remodeling factor)
- ERCC8 (ERCC excision repair 8, CSA ubiquitin ligase complex subunit)
- FAS (Fas cell surface death receptor)
- FBN1 (fibrillin 1)
- FERMT1 (FERM domain containing kindlin 1)
- FGF10 (fibroblast growth factor 10)
- FGFR2 (fibroblast growth factor receptor 2)
- FGFR3 (fibroblast growth factor receptor 3)
- FOXC1 (forkhead box C1)
- FOXC2 (forkhead box C2)
- FRG1 (FSHD region gene 1)
- GATA1 (GATA binding protein 1)
- GJB2 (gap junction protein beta 2)
- GJB6 (gap junction protein beta 6)
- GMPPA (GDP-mannose pyrophosphorylase A)
- GSN (gelsolin)
- GTF2E2 (general transcription factor IIE subunit 2)
- GTF2H5 (general transcription factor IIH subunit 5)
- HLA-B (major histocompatibility complex, class I, B)
- HLA-DPA1 (major histocompatibility complex, class II, DP alpha 1)
- HLA-DPB1 (major histocompatibility complex, class II, DP beta 1)
- HLA-DRB1 (major histocompatibility complex, class II, DR beta 1)
- HLCS (holocarboxylase synthetase)
- HPD (4-hydroxyphenylpyruvate dioxygenase)
- IARS2 (isoleucyl-tRNA synthetase 2, mitochondrial)
- IFNGR1 (interferon gamma receptor 1)
- IKBKG (inhibitor of nuclear factor kappa B kinase regulatory subunit gamma)
- IKZF1 (IKAROS family zinc finger 1)
- IL10 (interleukin 10)
- IL12A (interleukin 12A)
- IL12A-AS1 (IL12A antisense RNA 1)
- IL23R (interleukin 23 receptor)
- IL6ST (interleukin 6 cytokine family signal transducer)
- KIFBP (kinesin family binding protein)
- KLRC4 (killer cell lectin like receptor C4)
- KRT3 (keratin 3)
- LAMA3 (laminin subunit alpha 3)
- LBR (lamin B receptor)
- LIPN (lipase family member N)
- LMNA (lamin A/C)
- LRRC8C (leucine rich repeat containing 8 VRAC subunit C)
- LYZ (lysozyme)
- MAB21L1 (mab-21 like 1)
- MBTPS2 (membrane bound transcription factor peptidase, site 2)
- MEFV (MEFV innate immunity regulator, pyrin)
- MMP1 (matrix metallopeptidase 1)
- MPLKIP (M-phase specific PLK1 interacting protein)
- MPV17 (mitochondrial inner membrane protein MPV17)
- MTTP (microsomal triglyceride transfer protein)
- NGLY1 (N-glycanase 1)
- NIPAL4 (NIPA like domain containing 4)
- NLRP1 (NLR family pyrin domain containing 1)
- NLRP3 (NLR family pyrin domain containing 3)
- NOD2 (nucleotide binding oligomerization domain containing 2)
- NTRK1 (neurotrophic receptor tyrosine kinase 1)
- PAX6 (paired box 6)
- PLCG2 (phospholipase C gamma 2)
- PLEC (plectin)
- PNPLA1 (patatin like domain 1, omega-hydroxyceramide transacylase)
- POLH (DNA polymerase eta)
- PRDM12 (PR/SET domain 12)
- PRDM5 (PR/SET domain 5)
- PRTN3 (proteinase 3)
- PTCRA (pre T cell antigen receptor alpha)
- PTPN22 (protein tyrosine phosphatase non-receptor type 22)
- RECQL (RecQ like helicase)
- RIPK4 (receptor interacting serine/threonine kinase 4)
- RNF113A (ring finger protein 113A)
- RNF125 (ring finger protein 125)
- SCN9A (sodium voltage-gated channel alpha subunit 9)
- SDR9C7 (short chain dehydrogenase/reductase family 9C member 7)
- SLC35C1 (solute carrier family 35 member C1)
- SLC39A4 (solute carrier family 39 member 4)
- SMCHD1 (structural maintenance of chromosomes flexible hinge domain containing 1)
- SPINT2 (serine peptidase inhibitor, Kunitz type 2)
- SREBF1 (sterol regulatory element binding transcription factor 1)
- STAT4 (signal transducer and activator of transcription 4)
- SULT2B1 (sulfotransferase family 2B member 1)
- TARS1 (threonyl-tRNA synthetase 1)
- TAT (tyrosine aminotransferase)
- TGM1 (transglutaminase 1)
- TLR4 (toll like receptor 4)
- TP63 (tumor protein p63)
- TRAPPC11 (trafficking protein particle complex subunit 11)
- TRIM44 (TRIM family member 44)
- TWIST2 (twist family bHLH transcription factor 2)
- UBAC2 (UBA domain containing 2)
- UROD (uroporphyrinogen decarboxylase)
- UROS (uroporphyrinogen III synthase)
- WAS (WASP actin nucleation promoting factor)
- WT1 (WT1 transcription factor)
- XPA (XPA, DNA damage recognition and repair factor)
- XPC (XPC complex subunit, DNA damage recognition and repair factor)
- ZEB1 (zinc finger E-box binding homeobox 1)
- ZFX (zinc finger protein X-linked)
- ZMPSTE24 (zinc metallopeptidase STE24)
- ZNF469 (zinc finger protein 469)
